Phenotype: fusion of glossopharyngeal and vagus nerve
Species: Mus musculus
Database: Mouse Genome Informatics, Mammalian Phenotype annotations of single-gene genotypes
Description: union of the ninth and tenth cranial nerves into a single structure
Identifier: MP:0004568
Synonyms: glossopharyngeal and vagus nerve fusion
Parent terms: is a abnormal glossopharyngeal nerve morphology; is a abnormal vagus nerve morphology

Genes whose perturbation gives this phenotype (12):
- Aldh1a2 (aldehyde dehydrogenase family 1, subfamily A2): Aldh1a2<tm1Dll>/Aldh1a2<tm1Ipc> PMID:12563036
- Chd7 (chromodomain helicase DNA binding protein 7): Chd7<Gt(XK403)Byg>/Chd7<+> PMID:19855134
- Egr2 (early growth response 2): Egr2<tm1Grid>/Egr2<tm1Grid> PMID:8224839; Egr2<tm2Jmi>/Egr2<tm2Jmi> PMID:19244508; Egr2<tm2Jmi>/Egr2<+> PMID:19244508
- Fbln1 (fibulin 1): Fbln1<Gt(XST011)Byg>/Fbln1<Gt(XST011)Byg> PMID:18538758
- Gbx2 (gastrulation brain homeobox 2): Gbx2<tm1.1Mrt>/Gbx2<tm1.1Mrt> PMID:15996652
- Hoxa1 (homeobox A1): Hoxa1<tm1Rez>/Hoxa1<tm1Rez> PMID:15367676
- Hoxa3 (homeobox A3): Hoxa3<tm1Mrc>/Hoxa3<tm1Mrc> PMID:20498049; Hoxa3<tm1Mrc>/Hoxa3<tm2Nrm> PMID:20498049; Hoxa3<tm2Nrm>/Hoxa3<tm2Nrm> PMID:20498049; 2 more
- Hoxb (homeobox B cluster): Hoxb<tm1Brd>/Hoxb<tm1Brd> PMID:10885747
- Hoxb3 (homeobox B3): Hoxb3<tm1Mrc>/Hoxb3<tm1Mrc> PMID:9441667
- Lmo4 (LIM domain only 4): Lmo4<tm2Sho>/Lmo4<tm2Sho> PMID:14966286
- Nkx2-9 (NK2 homeobox 9): Nkx2-9<tm1Hha>/Nkx2-9<tm1Hha> PMID:12571110
- Tbx1 (T-box 1): Tbx1<tm1Bld>/Tbx1<tm1Bld> PMID:11971873
